impaired ability to fire action potentials
Mus musculus (genes given as human orthologs), Harmonizome dataset MPO Gene-Phenotype Associations

anomaly resulting in reduced changes in membrane potentials occurring in nerve or other excitable tissue when excitation occurs (Mammalian Phenotype Ontology, MP_0002578)

Link: http://www.informatics.jax.org/searches/Phat.cgi?id=MP:0002578
Set type: phenotype
Association: gene-phenotype associations from phenotyping studies of knockout mice
Measurement: association by various assays depending on phenotype

Genes (11):
CACNA1G, MADD, TRPV1, OPRM1, SCN1A, KCNA2, GRIA4, SCN10A, ANK3, KCNMA1, ETV1
